MP:0000081 premature suture closure
Mus musculus, Enrichr library MGI Mammalian Phenotype 2017

Set type: genes associated with a phenotype

Genes (10):
Axin2 Dusp6 Erf Fgfr1 Frem1 Gli3 Hdac4 Tgfbr1 Thrb Twist1
